HMDB Metabolites of Enzymes
Organism: Homo sapiens
Source: Harmonizome
Biomolecular interactions between metabolites and proteins, such as processing enzymes, curated from literature

## Dimethylaniline-N-oxide
Genes: FMO1, FMO2, FMO3, FMO4, FMO5, FMO6P

## 7,12-Dimethylbenz[a]anthracene 5,6-oxide
A dibenzooxazepine that has formula C20H16O. (Chemical Entities of Biological Interest Ontology, CHEBI_82590)
Genes: EPHX1

## 16a-Hydroxyandrost-4-ene-3,17-dione
Genes: HSD3B1, HSD3B2

## ADP-ribose 2'-phosphate
Genes: BST1, CD38, TRPT1

## Retinyl ester
A carboxylic ester obtained by formal condensation of the hydroxy group of retinol with the carboxy group of any carboxylic acid. (Chemical Entities of Biological Interest Ontology, CHEBI_16179)
Genes: AWAT1, AWAT2, DGAT1, DGAT2, LRAT, RPE65

## 5-Hydroxy-N-formylkynurenine
An alpha-amino acid that is 5-hydroxykynurenine bearing an N-formyl substituent. (Chemical Entities of Biological Interest Ontology, CHEBI_2065)
Genes: AFMID, IDO1, IDO2

## 3-Hydroxy-3-(4-methylpent-3-en-1-yl)glutaryl-CoA
The S-3-hydroxy-3-(4-methylpent-3-en-1-yl)glutaryl derivative of CoA. (Chemical Entities of Biological Interest Ontology, CHEBI_15483)
Genes: HMGCL

## (24R)-Cholest-5-ene-3-beta,24-diol
A 24-hydroxycholesterol that has formula C27H46O2. (Chemical Entities of Biological Interest Ontology, CHEBI_50516)
Genes: CYP39A1

## Tiaprofenic acid
An aromatic ketone that is thiophene substituted at C-2 by benzoyl and at C-4 by a 1-carboxyethyl group. (Chemical Entities of Biological Interest Ontology, CHEBI_32221)
Genes: PTGS1, PTGS2

## (S)-Propane-1,2-diol
A propane-1,2-diol that has formula C3H8O2. (Chemical Entities of Biological Interest Ontology, CHEBI_29002)
Genes: AKR1B1

## Carbon monoxide
A one-carbon compound in which the carbon is joined only to a single oxygen. It is a colourless, odourless, tasteless, toxic gas. (Chemical Entities of Biological Interest Ontology, CHEBI_17245)
Genes: ADI1, CYP4F3, EIF2AK1, HMOX1, HMOX2, KCNMA1

## Inosine 2',3'-cyclic phosphate
Genes: CNP

## 4-Hydroxy-2-oxoglutaric acid
An oxo dicarboxylic acid comprising glutaric acid having oxo- and hydroxy substituents at the 2- and 4-positions respectively. (Chemical Entities of Biological Interest Ontology, CHEBI_30923)
Genes: GOT1, HOGA1

## Dihydroxyacetone
Genes: ALPI, ALPL, ALPP, ALPG, TKFC

## D-Glutamic acid
An optically active form of glutamic acid having D-configuration. (Chemical Entities of Biological Interest Ontology, CHEBI_15966)
Genes: GLS, GLS2

## 2-Hydroxyestradiol-3-methyl ether
Genes: COMT

## S-Formylglutathione
A S-acylglutathione in which the acyl group specified is formyl. (Chemical Entities of Biological Interest Ontology, CHEBI_16225)
Genes: ADH5, ESD

## 5-Acetylamino-6-formylamino-3-methyluracil
Genes: NAT1, NAT2

## GDP-glucose
A GDP-hexose that has formula C16H25N5O16P2. (Chemical Entities of Biological Interest Ontology, CHEBI_29062)
Genes: GDPGP1, NUDT14

## 4-Hydroxy-L-proline
The L-stereoisomer of 4-hydroxyproline. (Chemical Entities of Biological Interest Ontology, CHEBI_18240)
Genes: DAO, PRODH, PYCR2, TRPM1

## Uric acid
An oxopurine that is the final oxidation product of purine metabolism. (Chemical Entities of Biological Interest Ontology, CHEBI_27226)
Genes: PYGL, XDH

## 3-Methoxy-4-hydroxyphenylglycolaldehyde
A glycolaldehyde that has formula C9H10O4. (Chemical Entities of Biological Interest Ontology, CHEBI_27932)
Genes: ALDH1A3, ALDH3A1, ALDH3B1, ALDH3B2, MAOA, MAOB

## D-Tagatose 1,6-bisphosphate
A ketohexose bisphosphate that is D-tagatose carrying phosphate groups at positions 1 and 6. (Chemical Entities of Biological Interest Ontology, CHEBI_16743)
Genes: PFKL, PFKM, PFKP

## 7-Hydroxymethyl-12-methylbenz[a]anthracene sulfate
A phenanthrene that has formula C20H16O4S. (Chemical Entities of Biological Interest Ontology, CHEBI_82560)
Genes: SULT2A1

## UDP-D-Xylose
Genes: GXYLT1, GXYLT2, UXS1, XXYLT1, XYLT1, XYLT2

## Perillyl alcohol
Genes: CYP2C19, CYP2C9

## L-Formylkynurenine
Genes: AFMID, IDO1, IDO2, KYNU, TDO2

## 5,6-Dihydroxyindole-2-carboxylic acid
A dihydroxyindole that is indole-2-carboxylic acid substituted by hydroxy groups at positions 5 and 6. (Chemical Entities of Biological Interest Ontology, CHEBI_2003)
Genes: DCT, MIF, TYRP1

## 2-Hexaprenyl-3-methyl-5-hydroxy-6-methoxy-1,4-benzoquinol
Genes: COQ3

## 5a-Pregnane-3,20-dione
Genes: AKR1C1, AKR1C2, AKR1C3, AKR1C4, AKR1D1

